# PML body

Organism: Rattus norvegicus
Source: Gene Ontology annotations
Aspect: cellular component
Evidence codes: IBA biological aspect of ancestor; IDA direct assay; IEA electronic annotation; ISO sequence orthology; ISS sequence or structural similarity

A class of nuclear body; they react against SP100 auto-antibodies (PML, promyelocytic leukemia); cells typically contain 10-30 PML bodies per nucleus; alterations in the localization of PML bodies occurs after viral infection.

Genes annotated directly (21):
- Tenm2 (teneurin transmembrane protein 2): located in, ISS; IEA
- Sumo1 (small ubiquitin-like modifier 1): located in, IDA PMID:15349788; IDA PMID:17289031; ISS; IEA; 1 more
- Usp7 (ubiquitin specific peptidase 7): is active in, ISO | located in, IEA
- Pias2 (protein inhibitor of activated STAT, 2): colocalizes with, ISS | located in, IEA; ISO
- Klhl20 (kelch-like family member 20): is active in, IBA | located in, ISS; ISO
- Lrrc28 (leucine rich repeat containing 28): is active in, IBA
- Sumo3 (small ubiquitin-like modifier 3): located in, ISS; IEA
- Tdp2 (tyrosyl-DNA phosphodiesterase 2): is active in, IBA | located in, ISS; IEA; ISO
- Park7 (Parkinsonism associated deglycase): located in, ISS; ISO
- Tp53 (tumor protein p53): located in, IDA PMID:17289031; IEA; ISO
- Pias1 (protein inhibitor of activated STAT, 1): colocalizes with, IEA | located in, ISO
- Rnf4 (ring finger protein 4): colocalizes with, IDA PMID:20943951; IBA | located in, IEA; ISO
- Max (MYC associated transcriptional regulator X): located in, IDA PMID:15503302
- Csnk2b (casein kinase 2 beta): is active in, ISO
- Blm (BLM RecQ like helicase): colocalizes with, IEA | located in, ISO
- Daxx (death-domain associated protein): is active in, IBA | located in, IDA PMID:17289031; ISS; IEA; ISO
- Morc3 (MORC family CW-type zinc finger 3): is active in, IBA; ISO | located in, IEA; ISO
- Mtor (mechanistic target of rapamycin kinase): colocalizes with, ISS | located in, IEA; ISO
- Senp2 (SUMO specific peptidase 2): colocalizes with, ISS | located in, ISO
- Csnk2a1 (casein kinase 2 alpha 1): is active in, ISO
- Tert (telomerase reverse transcriptase): colocalizes with, IEA | located in, IEA; ISO

Genes annotated directly: located in, IEA; ISO (35):
- Ankrd2 (ankyrin repeat domain 2)
- Atr (ATR checkpoint kinase)
- Atrx (ATRX, chromatin remodeler)
- Cdk9 (cyclin-dependent kinase 9)
- Chd3 (chromodomain helicase DNA binding protein 3)
- Chek2 (checkpoint kinase 2)
- Chfr (checkpoint with forkhead and ring finger domains)
- Ciita (class II, major histocompatibility complex, transactivator)
- Dapk3 (death-associated protein kinase 3)
- Eif3e (eukaryotic translation initiation factor 3 subunit E)
- Elf4 (E74 like ETS transcription factor 4)
- Hipk2 (homeodomain interacting protein kinase 2)
- Ikbke (inhibitor of nuclear factor kappa B kinase subunit epsilon)
- Isg20 (interferon stimulated exonuclease gene 20)
- Lrch4 (leucine rich repeats and calponin homology domain containing 4)
- Mlip (muscular LMNA-interacting protein)
- Nbn (nibrin)
- Nr2c1 (nuclear receptor subfamily 2, group C, member 1)
- Pml (PML nuclear body scaffold)
- Rnf6 (ring finger protein 6)
- Rpa1 (replication protein A1)
- Simc1 (SUMO-interacting motifs containing 1)
- Sirt1 (sirtuin 1)
- Ski (Ski proto-oncogene)
- Slf2 (SMC5/6 complex localization factor 2)
- Smc5 (structural maintenance of chromosomes 5)
- Smc6 (structural maintenance of chromosomes 6)
- Sptbn4 (spectrin, beta, non-erythrocytic 4)
- Sqstm1 (sequestosome 1)
- Top3a (DNA topoisomerase III alpha)
- Topbp1 (DNA topoisomerase II binding protein 1)
- Topors (TOP1 binding arginine/serine rich protein, E3 ubiquitin ligase)
- Wdfy3 (WD repeat and FYVE domain containing 3)
- Zcchc12 (zinc finger CCHC-type containing 12)
- Zfp451 (zinc finger protein 451)

Genes annotated directly: located in, ISS; IEA; ISO (7):
Rb1, Nsmce2, Kat6a, Rpa2, Mapk7, Zbtb16, Sumo2

Genes annotated directly: is active in, IBA | located in, IEA; ISO (4):
- Casp8ap2 (caspase 8 associated protein 2)
- Hipk1 (homeodomain interacting protein kinase 1)
- Hipk3 (homeodomain interacting protein kinase 3)
- N4bp1 (Nedd4 binding protein 1)

Genes annotated directly: located in, IEA (19):
Rnf111, Mknk2, Tp53inp1, Tp53inp2, LOC120095693, Thap1, Spn, Rere, LOC120102380, Rfwd3, Nfe2, Eif3el1, Bmal1, Ppargc1a, Patl1, Rgs14, Sumo4, Hmbox1, Pten

Genes annotated directly: located in, ISO (15):
Basp1, Calcoco2, Cbx5, Hsf1, Mre11, Rad51, Rpain, Satb1, Skil, Sp100, Tdg, Trim16, Trim8, Ube2i, Zmym2

Shown not to apply (1):
- Srsf2 (serine and arginine rich splicing factor 2): located in, ISO

Identifier: GO:0016605
Synonyms: ND10; PML NB; PML nuclear body
Parent terms: is a nuclear body
